# ZNF397 (zinc finger protein 397)

Organism: Homo sapiens
Source: ChEA3, ARCHS4 co-expression library
Content: the 300 genes whose expression follows the factor's most closely across public RNA-seq samples

Co-expressed genes (300):
BTBD7P1 SHOX HNRNPA1P54 ZNF26 GDPGP1 PCDHB1 RBM22P2 CA5A ZBTB8B RPSAP48 SPATA17 CACNA1D ZBTB8A PGBD4 ZC3H8 ZNF793 ZNF891 PPARA USP8 NDUFV3 TRIM72 SBF2 HNRNPA1P40 NEUROD2 HEPACAM
PDE11A CNR2 ZNF688 ZNF320 DNASE1 FAM221A ZNF70 PDZD7 SLC35E3 TSLIG3C ZNF506 ZNF713 CDY14P CDY23P SPATA4 CACNA1A ZNF333 USHBP1 RPS6KA5 NPFFR1 RNFT2 GTF2IRD2 MARVELD2 ZNF556 HERC2P8
ZNG1C SZRD1 HERC2P5 SLC60A2P1 S1PR2 ZNF431 MOGAT3 RAB1B MPV17L SUZ12P1 TFAP4 TNRC6B WDR1 ZNF557 RILPL1 TCF23 PLD5 ZNF445 TLCD2 RAB12 TRIM73 SLC2A4 ZSWIM1 MCF2L2 GANAB
P4HB GEMIN6 TRIM41 AP4S1 GPM6A METTL21A FAM124A ISY1-RAB43 SEC61A1 SCAND2P MORN3 YIPF4 SLITRK5 HCAR1 LRAT RHD ZBTB25 CPEB1 FAM227A ZNF8 LRRC59 APH1A SCLY CEP43 ADAMTSL3
SLC9A4 CCDC122 RAD54L2 PCDHA4 XPNPEP3 CNNM2 ZNF419 ZNF785 ASB3 TMEM266 SLITRK4 FLII UGT2A2 ORC4 MARVELD3 MYO3B KAT7 DNMT3A U2AF2 SDF4 RPS6KA6 ZNF554 ZNF850 PKD1L2 TCEANC2
KIR3DX1 ACBD7 ZNF382 PLCE1 ZNF774 AGO3 ARHGEF26 CCNB3P1 ZNF829 BCDIN3D BCAS4 NMNAT1 SRGAP1 OXA1L PLEKHA3 CATSPERG SLC25A16 ZNF716 NOVA1 AFMID EIF4G1 MTHFD2P1 FAM228B ZDHHC5 PPIL6
C5AR2 SPINK9 NUCB1 ODF2L TMEM212 ZNF414 LRRC57 LINC02210 UPF1 AP1M1 RPN1 TPD52L2 ERCC4 WTIP CAPNS1 HMGN1P14 NEGR1 CNKSR3 ZNF674 MOGS SENP7 RPAP2 WDPCP ATXN7L3 FAM184B
ZNF665 ZDHHC15 LRRC37A MGAT4B ATP1A4 ZNF562 TRAF7 KLLN RAB5C RAB35 FAM120A IZUMO2 PKM ALG14 INTU RHOC DNAL1 ZNF383 NPM1P40 PIAS2 FBXL20 GNB2 METTL2A GABPB2 FSIP2
TMEM68 FBXL18 EMX2 MGAT4C SPIRE2 DMAC2L LYPD4 DPP6 ZFP14 PSPN DRAXIN KIF6 AKT1 FZD3 MDM4 HDLBP ARID3A ARHGDIA MARCKSL1P2 STPG1 NIFKP4 KCNG4 ZNF587 TMEM192 SH2D3A
PAAF1 PTPA CERS2 MINK1 LAMP1 GPLD1 BSG FGF8 MANSC1 SHISA9 AP2M1 GPR137C YKT6 DOCK7 RPAIN SYT14 NMTRS-TGA3-1 IGHD1-1 IGHD1-14 IGHD1-20 IGHD1-26 IGHD1-7 IGHD1OR15-1A IGHD1OR15-1B IGHD2-21
IGHD4-11 IGHD4-17 IGHD4-23 IGHD4-4 IGHD4OR15-4A IGHD4OR15-4B IGHD5-12 IGHD5-18 IGHD5-24 IGHD5-5 IGHD5OR15-5A IGHD5OR15-5B IGHD6-13 IGHD6-19 IGHD6-25 IGHD6-6 IGHD7-27 IGHVIII-22-2 TRBD1 TRDD1 TRDD2 TRDD3 TRIM60P10Y LRRC74B GNRHR2
ELOCP4 MMAB BLTP2 OLA1P3 TSPY21P PPP5D1P IGHD3OR15-3A IGHD3OR15-3B LASP1 SCUBE1 ZNHIT1 KRTAP5-14P LMOD3 ELOCP13 CYSLTR1 RPLP0P2 ZNF527 SFI1 HINFP NTNG1 GRAMD4P3 LRCH3 SLC4A2 PRPF19 SLC25A45
